endocardial cushion cell development
Mus musculus, Gene Ontology annotations

The process whose specific outcome is the progression of an endocardial cushion cell over time, from its formation to the mature state.

Identifier: GO:0061444
Parent terms: is a cardiac cell development; part of endocardial cushion cell differentiation
Aspect: biological process
Evidence codes: IMP mutant phenotype

Genes annotated directly (1):
- Jag1 (jagged 1): involved in, IMP PMID:19509466
